Hip joint varus deformity - observation
Homo sapiens, Enrichr library DisGeNET

Set type: genes associated with a disease
Resource: https://www.disgenet.org

Genes (35):
- ADAMTS2 (ADAM metallopeptidase with thrombospondin type 1 motif 2)
- ATP6V0A2 (ATPase H+ transporting V0 subunit a2)
- CANT1 (calcium activated nucleotidase 1)
- CCN6 (cellular communication network factor 6)
- CFAP410 (cilia and flagella associated protein 410)
- COL10A1 (collagen type X alpha 1 chain)
- COL2A1 (collagen type II alpha 1 chain)
- CRTAP (cartilage associated protein)
- DDRGK1 (DDRGK domain containing 1)
- DMP1 (dentin matrix acidic phosphoprotein 1)
- ENPP1 (ectonucleotide pyrophosphatase/phosphodiesterase 1)
- EXT1 (exostosin glycosyltransferase 1)
- EXT2 (exostosin glycosyltransferase 2)
- FKBP10 (FKBP prolyl isomerase 10)
- FN1 (fibronectin 1)
- HSPG2 (heparan sulfate proteoglycan 2)
- IHH (Indian hedgehog signaling molecule)
- MATN3 (matrilin 3)
- MMP13 (matrix metallopeptidase 13)
- NKX3-2 (NK3 homeobox 2)
- ORC6 (origin recognition complex subunit 6)
- PCNT (pericentrin)
- PCYT1A (phosphate cytidylyltransferase 1A, choline)
- PEX5 (peroxisomal biogenesis factor 5)
- POP1 (POP1 ribonuclease P/MRP subunit)
- PRG4 (proteoglycan 4)
- RNU4ATAC (RNA, U4atac small nuclear)
- RUNX2 (RUNX family transcription factor 2)
- SBDS (SBDS ribosome maturation factor)
- SERPINF1 (serpin family F member 1)
- TBX4 (T-box transcription factor 4)
- TCIRG1 (T cell immune regulator 1, ATPase H+ transporting V0 subunit a3)
- TRAPPC2 (trafficking protein particle complex subunit 2)
- TRPV4 (transient receptor potential cation channel subfamily V member 4)
- XYLT1 (xylosyltransferase 1)
